Organism: Homo sapiens
Source: ChEA3, ARCHS4 co-expression library
Content: the 300 genes whose expression follows the factor's most closely across public RNA-seq samples

Co-expressed genes (300):
HAND2, PHOX2A, NBAS, DDX1, GFRA2, PHOX2B, MYCN, LRATD1, ANTXR1, SLC6A2, KIF26A, DQX1, CHRNA3, SHD, EML5, PRRT4, DOK4, RGS5, UNC5B, DBH, CBX2, HMX1, MARCHF11, INSM2, TMPRSS15,
CEP44, UNC5C, ALYREF, AVPR1A, RET, CCT3, RCOR2, MAB21L2, SAMD11, TWIST1, H3C13, H3C15, H3C14, PRPH, IGFBPL1, FAM222A, E2F1, GPRIN1, SLC10A4, CBX1, H4C14, KLHL13, PRSS12, KIF21A, GATA2,
CHRNB2, INSRR, STAC, GRK3, CDH24, MAB21L1, H2AC19, SLIT3, ALK, DCAF7, H2AC21, TBX3, SORCS1, MTCL3, STRA6, THSD7B, UBE2S, PODXL2, H2BC18, FSCN1, HDGF, KDM1A, HAND1, CEP131, CRACD,
PYCR1, RIMS4, TBCD, PRCD, NT5DC2, ZNF704, YBX1, XKR7, CBX8, ARVCF, DHX40, KPNB1, SPTBN2, B4GALNT4, MTMR4, FOXK2, RTL1, GAL, ELAVL4, UBE2O, IGF2BP1, DBN1, SMG5, TUB, KIF26B,
DUS1L, ZNF664, TOMM20, SMARCA4, NPLOC4, CYB561, ATOH8, NTRK1, PLCG1, TMEM132A, ADAM22, RIMS3, CYGB, EXOC7, FTSJ3, MAZ, MCRIP1, FAM163A, CNTFR, UBTF, PIP5K1A, CHD4, PLCG2, SRSF1, H3C4,
LMNB2, FAM167A, ACLY, NSG2, SACK1A, USP5, ILF3, HNRNPU, CCAR2, H2AC18, TMPO, H2BC21, DDC, PCOLCE, SKP2, H4C4, LMNB1, WDR74, MXRA7, INCENP, ATXN7L3, ASS1, H2BC17, CACNG4, SMAD6,
ADGRL2, SSRP1, GTF3C1, TBC1D16, RGS4, ANKRD13B, BARX1, POLE, PANK3, STMN3, TCF3, UBQLN4, IQGAP3, RAC3, TBKBP1, RECQL4, CHAT, PES1, EMILIN1, KIFC1, DHFR, LRRC59, GTF2I, GCN1, GPSM1,
CCT7, H2BC13, SLC18A3, PLEKHG4, PRMT1, PHF21B, FEV, INTS1, EXO1, ILF2, HOXD9, FBXO8, KCNH2, LRRC45, VARS1, SLC6A15, POLR3D, APH1A, H1-10, SAMD1, IGSF3, CLPB, MACROH2A2, DDB1, EEF1A2,
SENP3, EFTUD2, AMH, BAZ1B, LRP3, H2AC8, NSD2, NME1, SARM1, CLVS2, SETDB1, SSTR2, MEX3A, LRPPRC, H2AC12, NEURL4, LOC102724560, DHX9, SHC1, NONO, DUXAP9, EIF3B, NTN3, RPTOR, FAM171A2,
CENPV, PFAS, FSD1, ESPL1, ZNF853, TENM4, GOLGA2P7, TMEM237, URB2, H4C13, RPL27A, NUP205, ANP32A, MCC, SLC25A10, PDCD11, MBD3, MANEAL, DHX37, TNPO1, PCBP4, ADAMTS19, NME2, HNRNPL, FBXL19,
PRKDC, CHAF1A, POLR1A, TUBB, GPS1, ZNF512B, NCS1, TMEM108, NOC2L, PPEF2, H2BC5, QSOX2, NCAPD2, MEX3D, CBX3, DHX8, H4C11, OGDHL, SFPQ, RRP1B, RALGDS, H2AC13, MYO1B, RBMS3, CHRNA5,
FOXM1, SCARF2, ENSA, HNRNPAB, THOP1, HDAC5, BOP1, POP1, DPYSL4, RBM15B, SMAD9, TTC8, PARP1, SOX12, ARHGDIA, NMT1, PPM1G, CCND1, MTA2, PYGO2, VPS72, ARHGEF25, EHMT2, UBE2Q1, H3C1

Transcription factor: TLX2 (T cell leukemia homeobox 2)
